# positive regulation of actin filament polymerization

Organism: Canis lupus familiaris
Source: Gene Ontology annotations
Aspect: biological process
Evidence codes: IBA biological aspect of ancestor; IEA electronic annotation

Any process that activates or increases the frequency, rate or extent of actin polymerization.

Genes annotated directly (1):
- VASP (vasodilator stimulated phosphoprotein): involved in, IEA; IBA

Genes annotated directly: involved in, IEA (22):
FCHSD1, ALOX15, FCHSD2, LMOD1, PYCARD, PRKCE, LMOD2, CCL26, EVL, PTK2B, CSF3, NCKAP1, CCL21, CDC42EP4, CTTN, BAIAP2, CARMIL1, NCK1, NCK2, CRACD, SNX9, FER

Genes annotated directly: involved in, IBA; IEA (7):
A0A8I3RV69, BAIAP2L1, BAIAP2L2, CDC42EP1, CDC42EP2, CDC42EP3, CDC42EP5

Identifier: GO:0030838
Synonyms: positive regulation of actin polymerization; up regulation of actin filament polymerization; up-regulation of actin filament polymerization; upregulation of actin filament polymerization
Parent terms: is a regulation of actin filament polymerization; is a positive regulation of protein polymerization; is a positive regulation of cytoskeleton organization; is a positive regulation of supramolecular fiber organization
Regulates: positively regulates actin filament polymerization
Child terms with annotated genes: negative regulation of barbed-end actin filament capping (2)
